P053
Homo sapiens, Probes & Drugs

Targets (5):
- CERS1 (ceramide synthase 1): biochemical pActivity 6.27
- CERS2 (ceramide synthase 2): biochemical pActivity 5.16
- CERS4 (ceramide synthase 4): biochemical pActivity 5.16
- CERS5 (ceramide synthase 5): biochemical pActivity 5.16
- CERS6 (ceramide synthase 6): biochemical pActivity 5.16
